# CDK12 (cyclin dependent kinase 12) (part 2 of 2)

Organism: Homo sapiens
Source: TFLink, small- and large-scale evidence

Targets, continued:
MXD1, MXD3, MXI1, MXRA7, MYB, MYBBP1A, MYBL1, MYBL2, MYCBP, MYCBPAP, MYCL, MYD88, MYG1, MYH10, MYH9, MYL12B, MYL5, MYL6, MYL6B, MYNN, MYO19, MYO1C, MYO9A, MYO9B, MYPOP,
MYSM1, MZF1, MZT2A, N4BP1, N4BP2L2, NAA15, NAA16, NAA20, NAA25, NAA30, NAA35, NAA40, NAA50, NAA60, NAA80, NAB2, NABP1, NABP2, NACC1, NADK, NADK2, NAF1, NAGLU, NAGPA, NAIF1,
NAMPT, NANP, NAP1L1, NAPG, NARS1, NASP, NAT14, NBAS, NBEA, NBEAL1, NBEAL2, NBN, NBR1, NCAPD2, NCAPD3, NCAPG2, NCAPH, NCAPH2, NCBP1, NCBP3, NCF2, NCK1, NCK2, NCOA1, NCOA2,
NCOA3, NCOA4, NCOA5, NCOA7, NCOR1, NCSTN, NDC1, NDC80, NDE1, NDEL1, NDFIP2, NDRG2, NDRG4, NDST2, NDST3, NDUFA10, NDUFA11, NDUFA12, NDUFA13, NDUFA3, NDUFA6, NDUFA9, NDUFAF1, NDUFAF3, NDUFAF4,
NDUFAF5, NDUFAF6, NDUFAF7, NDUFAF8, NDUFB1, NDUFB10, NDUFB2, NDUFB3, NDUFB5, NDUFB7, NDUFB8, NDUFB9, NDUFC1, NDUFC2, NDUFC2-KCTD14, NDUFS1, NDUFS2, NDUFS3, NDUFS4, NDUFS7, NECAP2, NEDD1, NEDD8, NEDD8-MDP1, NEDD9,
NEGR1, NEIL3, NEK10, NEK11, NEK5, NEK8, NELFA, NELFB, NELFCD, NEMF, NEMP1, NEMP2, NEO1, NETO1, NEU1, NEU3, NEURL2, NF2, NFAT5, NFATC1, NFATC2IP, NFATC3, NFE2L1, NFE2L2, NFE2L3,
NFIA, NFIB, NFKB1, NFKB2, NFKBIA, NFKBID, NFKBIL1, NFU1, NFX1, NFYB, NFYC, NGLY1, NGRN, NHEJ1, NHERF1, NHLRC2, NHP2, NHSL2, NIF3L1, NIN, NINJ2, NIP7, NIPA2, NIPBL, NIPSNAP2,
NIPSNAP3A, NKAP, NKAPD1, NKD1, NKD2, NKIRAS1, NKIRAS2, NKRF, NKTR, NKX3-1, NLGN2, NLRC3, NLRC5, NLRX1, NMB, NME1, NME2, NME4, NME7, NMNAT1, NMRAL1, NMRK1, NMT1, NMT2, NOB1,
NOC3L, NOC4L, NOCT, NOL10, NOL12, NOL4L, NOL6, NOL8, NOL9, NOM1, NOP10, NOP14, NOP16, NOP2, NOP53, NOP58, NOP9, NOSIP, NOTCH1, NOVA1, NPAT, NPC1, NPLOC4, NPM1, NPM3,
NPR3, NPRL2, NPW, NR1H2, NR1H3, NR2C1, NR2C2, NR2C2AP, NR4A1, NRARP, NRBP1, NRBP2, NRDC, NRDE2, NREP, NRF1, NRN1, NSA2, NSD3, NSFL1C, NSL1, NSMCE1, NSMCE2, NSMCE3, NSRP1,
NSUN2, NSUN4, NSUN5, NSUN6, NT5C2, NT5C3A, NT5C3B, NT5M, NTAN1, NTAQ1, NTMT1, NTPCR, NUBP1, NUBP2, NUBPL, NUCLEOLIN, NUDCD1, NUDT14, NUDT18, NUDT2, NUDT21, NUDT22, NUDT4, NUDT4B, NUDT6,
NUDT7, NUF2, NUFIP1, NUMA1, NUMB, NUMBL, NUP107, NUP153, NUP155, NUP160, NUP205, NUP210, NUP214, NUP35, NUP37, NUP42, NUP43, NUP50, NUP54, NUP58, NUP62, NUP85, NUP88, NUP93, NUSAP1,
NUTM1, NVL, NXF1, NXPE3, NXT1, NXT2, OAT, OAZ1, OAZ2, OAZ3, OCEL1, OCIAD1, OCIAD2, ODAD1, ODAD4, ODR4, OGDHL, OGFOD1, OGFOD2, OGFOD3, OGG1, OIP5, OLA1, OLFM2, OLFML2B,
OMA1, OPA1, OR10T2, ORAI1, ORC1, ORC4, ORC6, ORMDL1, ORMDL2, OSBP, OSBP2, OSBPL11, OSBPL7, OSCAR, OSGEP, OSGEPL1, OSGIN1, OSGIN2, OSM, OST4, OSTC, OSTF1, OSTM1, OTUB2, OTUD4,
OTUD5, OTUD6B, OTUD7B, OTULIN, OTX1, OVCA2, OXA1L, OXLD1, OXR1, OXSM, OXSR1, P2RX4, P2RX5, P2RY8, P3H1, P4HA1, P4HA3, P4HB, PA2G4, PAAF1, PAAT, PABIR1, PABIR3, PABPC1, PABPC1L,
PABPC4, PABPN1, PACC1, PACRGL, PAF1, PAFAH1B1, PAFAH1B2, PAFAH2, PAG1, PAIP1, PAIP2, PAK1, PAK4, PALD1, PALM2AKAP2, PALS2, PAN2, PANK1, PANK2, PANK3, PANK4, PANX1, PAPOLG, PAPSS1, PAQR3,
PAQR4, PAQR8, PARD3, PARD6A, PARG, PARK7, PARL, PARM1, PARN, PARP1, PARP10, PARP11, PARP2, PARP3, PARP6, PARP8, PARP9, PARPBP, PARVG, PATL1, PATL2, PAX9, PAXBP1, PAXX, PBK,
PBLD, PBRM1, PBX1, PBX2, PBX3, PBXIP1, PCBP2, PCBP3, PCBP4, PCDH1, PCDH9, PCDHB7, PCED1A, PCF11, PCGF3, PCGF6, PCID2, PCIF1, PCK2, PCLAF, PCM1, PCMTD1, PCMTD2, PCNA, PCNP,
PCNX1, PCNX2, PCNX3, PCNX4, PCSK2, PCSK4, PCSK5, PCSK6, PCYOX1, PCYOX1L, PCYT1A, PDCD10, PDCD11, PDCD2L, PDCD4, PDCD6, PDCD6IP, PDCL3, PDE2A, PDE3B, PDE4A, PDE6D, PDE7A, PDE8A, PDF,
PDGFRA, PDHA1, PDHB, PDHX, PDIA4, PDIK1L, PDK1, PDK2, PDLIM2, PDLIM5, PDPK1, PDS5A, PDXDC1, PDZD2, PDZD8, PDZD9, PEAK1, PEBP1, PEDS1, PEDS1-UBE2V1, PELI2, PELP1, PEMT, PEPD, PER1,
PER2, PES1, PET100, PET117, PEX12, PEX13, PEX16, PEX26, PEX3, PEX5, PFAS, PFDN1, PFDN5, PFDN6, PFKFB2, PFKFB3, PFKFB4, PFKM, PFKP, PFN2, PGAM1, PGAP1, PGAP2, PGAP3, PGAP4,
PGBD4, PGM2L1, PGP, PGRMC2, PGS1, PHAF1, PHB1, PHC3, PHF1, PHF10, PHF12, PHF14, PHF19, PHF21A, PHF21B, PHF23, PHF3, PHF7, PHF8, PHGDH, PHIP, PHKA2, PHKB, PHLDA1, PHOSPHO2,
PHPT1, PHRF1, PHTF2, PHYKPL, PI16, PI4KB, PIAS1, PIAS2, PICALM, PIDD1, PIERCE1, PIEZO1, PIGA, PIGB, PIGBOS1, PIGC, PIGG, PIGL, PIGO, PIGP, PIGQ, PIGS, PIGU, PIGW, PIGX,
PIGZ, PIH1D1, PIH1D2, PIK3CA, PIK3CB, PIK3CG, PIK3R1, PIK3R2, PIK3R4, PIKFYVE, PIM1, PIN1, PINLYP, PIP4K2A, PIP4P2, PIP5KL1, PIPOX, PISD, PITPNA, PITPNB, PITPNC1, PITPNM1, PITRM1, PITX1, PIWIL4,
PJA2, PJVK, PKIA, PKIB, PKIG, PKM, PKMYT1, PKN1, PKN2, PKNOX1, PLA2G4B, PLA2G4D, PLA2G6, PLAAT5, PLAC8, PLAG1, PLCB1, PLCG2, PLCL2, PLD2, PLEC, PLEKHA1, PLEKHA2, PLEKHA8, PLEKHB1,
PLEKHB2, PLEKHF2, PLEKHG2, PLEKHG4, PLEKHH1, PLEKHJ1, PLEKHM1, PLEKHM3, PLEKHO1, PLEKHO2, PLGRKT, PLK3, PLOD3, PLPP6, PLRG1, PLSCR1, PLXDC1, PLXNB1, PM20D2, PMAIP1, PMEL, PMEPA1, PMPCA, PMS1, PNN,
PNO1, PNPLA3, PNPLA6, PNPLA8, PNPO, PNPT1, PNRC1, PNRC2, POC1A, POC5, POFUT3, POGLUT1, POGZ, POLA1, POLA2, POLB, POLD3, POLD4, POLDIP2, POLDIP3, POLE, POLE3, POLG, POLI, POLK,
POLR1A, POLR1B, POLR1C, POLR1F, POLR1H, POLR2A, POLR2B, POLR2C, POLR2D, POLR2E, POLR2F, POLR2H, POLR2I, POLR2K, POLR2L, POLR2M, POLR3B, POLR3D, POLR3E, POLR3K, POM121, POM121C, POM121L2, POMT1, POMT2,
POP4, POT1, POU2F1, POU2F2, PPA1, PPA2, PPAN, PPARGC1B, PPAT, PPCS, PPDPF, PPFIBP1, PPHLN1, PPIA, PPIB, PPID, PPIE, PPIF, PPIH, PPIL2, PPIL3, PPIL4, PPIL6, PPIP5K2, PPM1A,
PPM1B, PPM1D, PPM1F, PPM1G, PPM1K, PPM1L, PPP1CB, PPP1R10, PPP1R12A, PPP1R12B, PPP1R15A, PPP1R21, PPP1R35, PPP1R37, PPP1R3D, PPP1R3E, PPP1R9B, PPP2CA, PPP2CB, PPP2R1B, PPP2R2D, PPP2R3B, PPP2R5A, PPP2R5B, PPP2R5C,
PPP2R5E, PPP3CA, PPP3CB, PPP4C, PPP4R1, PPP4R3A, PPP4R3B, PPP6C, PPP6R1, PPP6R3, PPRC1, PPT1, PPT2, PRC1, PRCC, PRCP, PRDM11, PRDM15, PRDM2, PRDM4, PRDX1, PREB, PRELID2, PREX1, PRF1,
PRICKLE4, PRIM1, PRIM2, PRIMPOL, PRKAA1, PRKAB1, PRKAB2, PRKACB, PRKAR1A, PRKCA, PRKCB, PRKCG, PRKCH, PRKD2, PRKDC, PRKRA, PRKRIP1, PRLR, PRMT1, PRMT2, PRMT2IP, PRMT3, PRMT5, PRMT6, PRMT7,
PROKR1, PROSER1, PROSER3, PRP4K, PRPF18, PRPF19, PRPF3, PRPF31, PRPF38A, PRPF38B, PRPF40A, PRPF40B, PRPF6, PRPSAP1, PRPSAP2, PRR12, PRR3, PRR34, PRR5, PRR5-ARHGAP8, PRR5L, PRRC2A, PRRC2B, PRRG2, PRRT1,
PRSS27, PRUNE1, PRXL2A, PSCA, PSD3, PSEN1, PSENEN, PSIP1, PSMA1, PSMA3, PSMA5, PSMA7, PSMB10, PSMB3, PSMB5, PSMB6, PSMB7, PSMB8, PSMB9, PSMC1, PSMC2, PSMC3IP, PSMC4, PSMC5, PSMC6,
PSMD11, PSMD13, PSMD2, PSMD3, PSMD4, PSMD5, PSMD6, PSMD7, PSMD8, PSMD9, PSME2, PSME3IP1, PSME4, PSMF1, PSMG2, PSMG3, PSMG4, PSORS1C1, PSPC1, PSPH, PSTK, PTAR1, PTBP3, PTCD1, PTCH1,
PTDSS1, PTDSS2, PTEN, PTGER4, PTGES2, PTGES3, PTGR3, PTK2, PTK2B, PTK6, PTK7, PTP4A1, PTPA, PTPDC1, PTPN11, PTPN12, PTPN2, PTPN22, PTPN6, PTPN9, PTPRA, PTPRE, PTPRF, PTPRK, PTRH2,
PTTG1, PTTG1IP, PUF60, PUM1, PUM2, PUM3, PURA, PURB, PUS1, PUS10, PUS3, PUS7L, PUSL1, PXK, PXMP2, PXT1, PXYLP1, PYCR1, PYCR3, PYGB, PYGO2, PYROXD2, QARS1, QPCTL, QRICH1,
QSER1, QSOX1, QTGAL, QTMAN, QTRT1, R3HCC1L, R3HDM1, R3HDM2, R3HDM4, RAB10, RAB11A, RAB11B, RAB11FIP1, RAB11FIP2, RAB14, RAB18, RAB1A, RAB1B, RAB21, RAB23, RAB26, RAB27A, RAB28, RAB29, RAB33B,
RAB35, RAB3D, RAB40B, RAB40C, RAB4B, RAB5B, RAB5C, RAB5IF, RAB8A, RAB8B, RAB9A, RABEP2, RABEPK, RABGAP1, RABGEF1, RABGGTB, RABIF, RABL3, RAC2, RAC3, RACGAP1, RACK1, RAD17, RAD18, RAD23A,
RAD23B, RAD51AP1, RAD51B, RAD51C, RAD51D, RAD52, RAD54B, RAD54L, RAD9A, RAD9B, RAG2, RAI1, RALA, RALBP1, RALGDS, RAMAC, RAN, RANBP2, RANBP3, RANBP6, RANGAP1, RAP1GAP2, RAP2A, RAPGEF1, RAPGEF3,
RARA, RASA2, RASAL3, RASGEF1B, RASGRP1, RASGRP2, RASGRP4, RASIP1, RASL10A, RASSF1, RASSF4, RASSF5, RAVER1, RB1CC1, RBAK, RBAK-RBAKDN, RBBP4, RBBP5, RBBP6, RBBP8, RBBP9, RBFA, RBFOX2, RBIS, RBL1,
RBM12, RBM12B, RBM14, RBM15, RBM15B, RBM17, RBM19, RBM22, RBM26, RBM27, RBM28, RBM3, RBM33, RBM34, RBM4, RBM42, RBM45, RBM4B, RBM6, RBM7, RBMS1, RBPJ, RBSN, RC3H1, RC3H2,
RCAN1, RCAN3, RCBTB2, RCC1, RCCD1, RCE1, RCHY1, RCN1, RCOR1, RCOR2, RCOR3, RDH11, RDM1, RECK, RECQL4, REEP6, REG4, REL, RELL1, RELL2, RELT, REPS1, RERE, REST, RETREG2,
REV1, REV3L, REXO2, REXO4, RFC2, RFC3, RFC4, RFFL, RFK, RFLNA, RFT1, RFWD3, RFX1, RFX2, RFX3, RFX5, RFX7, RFXANK, RGL1, RGL4, RGPD8, RGS10, RGS14, RGS2, RGS5,
RGS9, RHBDD2, RHBDD3, RHBDF1, RHCE, RHEB, RHEX, RHNO1, RHOA, RHOBTB3, RHOC, RHOF, RHOG, RHOH, RHOQ, RHOT1, RHPN1, RIC8A, RIC8B, RILPL2, RIMKLA, RIMKLB, RIMS3, RING1, RINL,
RINT1, RIOK2, RIPOR2, RIT1, RITA1, RLF, RLIG1, RMI1, RMI2, RMND1, RMND5B, RMP64, RNASE11, RNASE4, RND3, RNF103, RNF11, RNF121, RNF123, RNF130, RNF138, RNF14, RNF141, RNF144A, RNF145,
RNF149, RNF166, RNF168, RNF169, RNF181, RNF185, RNF20, RNF216, RNF220, RNF227, RNF31, RNF32, RNF34, RNF38, RNF40, RNF41, RNF43, RNF44, RNF6, RNF8, RNGTT, RNPEPL1, RO60, ROBO3, ROCK1,
ROCK2, ROM1, ROPN1L, RORA, RP9, RPA1, RPAIN, RPAP1, RPAP2, RPE, RPF1, RPF2, RPIA, RPL10, RPL10A, RPL12, RPL13, RPL13A, RPL14, RPL15, RPL17, RPL17-C18orf32, RPL18, RPL18A, RPL19,
RPL21, RPL23, RPL23A, RPL24, RPL26L1, RPL27, RPL29, RPL30, RPL31, RPL32, RPL34, RPL36, RPL36AL, RPL37, RPL37A, RPL4, RPL41, RPL5, RPL6, RPL7, RPL7A, RPL7L1, RPL8, RPLP1, RPLP2,
RPP25L, RPP38, RPRD1A, RPS11, RPS12, RPS14, RPS15A, RPS18, RPS19, RPS19BP1, RPS2, RPS20, RPS21, RPS24, RPS25, RPS26, RPS27, RPS27A, RPS29, RPS3, RPS3A, RPS4X, RPS4Y1, RPS5, RPS6,
RPS6KA1, RPS6KA4, RPS6KA5, RPS7, RPS8, RPS9, RPSA, RPTOR, RPUSD4, RRAGA, RRAGC, RRBP1, RRM2, RRN3, RRP1, RRP12, RRP15, RRP1B, RRP9, RRS1, RSBN1, RSBN1L, RSF1, RSL24D1, RSPH1,
RSPH14, RSPH3, RSPRY1, RSRC1, RSRC2, RSRP1, RSU1, RTCB, RTEL1, RTF2, RTKN2, RTL10, RTL6, RTN3, RTRAF, RTTN, RUBCN, RUBCNL, RUFY2, RUFY4, RUSC1, RUVBL1, RUVBL2, RWDD2B, RWDD4,
RXRB, RYK, S100A2, S100A5, S100PBP, S100Z, S1PR1, S1PR3, SAC3D1, SACK1D, SACK1F, SACS, SAE1, SAMD10, SAMD11, SAMD15, SAMD4A, SAMD4B, SAMD8, SAMSN1, SAP18, SAP30, SAP30L, SAR1A, SAR1B,
SARAF, SARNP, SART1, SART3, SASS6, SAT2, SATB1, SAXO1, SAXO2, SAXO6, SAYSD1, SBDS, SBF1, SBK1, SBNO1, SCAF1, SCAF11, SCAF4, SCAF8, SCAI, SCAMP3, SCAMP4, SCAP, SCAPER, SCARB1,
SCD, SCFD2, SCG2, SCLT1, SCMH1, SCN2A, SCN3A, SCNM1, SCO1, SCOC, SCP2, SCRIB, SCRN3, SCYL2, SCYL3, SDAD1, SDCBP, SDCBP2, SDCCAG8, SDE2, SDF2, SDHA, SDHAF3, SDHAF4, SDHC,
SDHD, SDK2, SDR39U1, SEC13, SEC14L2, SEC16A, SEC22A, SEC22B, SEC23A, SEC24A, SEC24B, SEC24C, SEC31A, SEC31B, SEC61A1, SEC61A2, SEC62, SECISBP2L, SEH1L, SEL1L3, SELENOH, SELENOS, SELENOT, SELENOW, SELL,
SELPLG, SEMA3B, SEMA3G, SEMA4D, SEMA5B, SENP1, SENP2, SENP5, SENP6, SENP8, SEPTIN1, SEPTIN11, SEPTIN2, SEPTIN5, SEPTIN7, SEPTIN9, SERAC1, SERBP1, SERF2, SERINC5, SERP1, SERPINB8, SERPINI1, SERTAD3, SESN1,
SET, SETD1A, SETD2, SETD3, SETD4, SETD5, SETD9, SETDB1, SETMAR, SF1, SF3A2, SF3A3, SF3B1, SF3B2, SF3B4, SF3B5, SF3B6, SFI1, SFMBT1, SFPQ, SFR1, SFT2D1, SFT2D2, SFT2D3, SFXN1,
SFXN2, SFXN4, SFXN5, SGK1, SGK3, SGO1, SGO2, SGPL1, SGSM2, SGTA, SH2B1, SH2B3, SH2D2A, SH2D5, SH2D6, SH3BP1, SH3BP2, SH3BP5, SH3BP5L, SH3GL1, SH3GL3, SH3GLB1, SH3KBP1, SH3RF2, SH3TC1,
SH3YL1, SHARPIN, SHBG, SHC1, SHC4, SHF, SHISA2, SHISA5, SHLD3, SHMT2, SHOC2, SHPRH, SIAE, SIAH1, SIK2, SIKE1, SIN3A, SINHCAF, SIPA1, SIRAL2, SIRT1, SIRT3, SIRT4, SIRT5, SIRT6,
SIRT7, SIX5, SIX6, SKIC3, SKIDA1, SKIL, SKP1, SKP2, SLA, SLAIN2, SLAMF6, SLC12A2, SLC12A6, SLC12A9, SLC16A1, SLC16A13, SLC16A6, SLC16A7, SLC16A9, SLC17A5, SLC18B1, SLC19A1, SLC1A4, SLC1A5, SLC20A2,
SLC22A14, SLC24A1, SLC25A10, SLC25A14, SLC25A16, SLC25A17, SLC25A19, SLC25A20, SLC25A21, SLC25A22, SLC25A23, SLC25A24, SLC25A25, SLC25A28, SLC25A32, SLC25A37, SLC25A4, SLC25A40, SLC25A42, SLC25A44, SLC25A45, SLC25A46, SLC25A51, SLC26A2, SLC26A6,
SLC27A5, SLC29A1, SLC29A2, SLC29A3, SLC2A1, SLC2A11, SLC2A3, SLC2A4, SLC2A4RG, SLC2A9, SLC30A6, SLC30A7, SLC30A9, SLC31A1, SLC33A1, SLC34A1, SLC35A1, SLC35A2, SLC35A3, SLC35A5, SLC35B2, SLC35D1, SLC35F5, SLC35F6, SLC35G1,
SLC35H1, SLC36A4, SLC38A2, SLC38A6, SLC39A1, SLC39A11, SLC39A13, SLC39A3, SLC39A6, SLC39A7, SLC39A8, SLC39A9, SLC3A2, SLC40A1, SLC43A1, SLC44A1, SLC48A1, SLC49A4, SLC4A1AP, SLC4A2, SLC4A5, SLC4A7, SLC4A8, SLC50A1, SLC52A2,
SLC5A6, SLC60A1, SLC60A2, SLC61A1, SLC66A1, SLC66A3, SLC67A2, SLC6A6, SLC71A3P, SLC75A1, SLC7A5, SLC7A6OS, SLC7A7, SLC7A8, SLC8A2, SLC9A1, SLC9A4, SLC9A8, SLC9B1, SLF1, SLFN5, SLIRP-OT1, SLU7, SLX4, SLX9,
SMAD2, SMAD5, SMAP2, SMARCA2, SMARCA4, SMARCB1, SMARCC1, SMARCC2, SMARCD2, SMC3, SMC5, SMCHD1, SMCO4, SMG5, SMG6, SMG7, SMG8, SMG9, SMIM12, SMIM13, SMIM14, SMIM15, SMIM29, SMIM7, SMO,
SMOC1, SMPD2, SMTN, SMU1, SMURF1, SMURF2, SMYD3, SMYD4, SNAI1, SNAP23, SNAP47, SNAPC2, SNAPC3, SNAPC4, SNIP1, SNRK, SNRNP25, SNRNP27, SNRNP35, SNRNP40, SNRNP48, SNRNP70, SNRPB, SNRPD1, SNRPD2,
SNRPD3, SNRPF, SNTA1, SNTB1, SNTB2, SNTG2, SNU13, SNUPN, SNW1, SNX1, SNX11, SNX13, SNX14, SNX16, SNX17, SNX18, SNX2, SNX27, SNX30, SNX4, SNX6, SNX8, SOBP, SOCS1, SOCS4,
SOCS7, SOD2, SORBS3, SORL1, SOS1, SOS2, SOX13, SOX6, SP1, SP100, SP140L, SP2, SP3, SP7, SPA17, SPACA5, SPACA9, SPAG1, SPAG4, SPAG7, SPAG8, SPAG9, SPATA1, SPATA13, SPATA20,
SPATA24, SPATA7, SPATC1L, SPATS2, SPC24, SPC25, SPCS1, SPCS2, SPCS3, SPDL1, SPEN, SPG11, SPG21, SPG7, SPHK2, SPIDR, SPINK4, SPINT2, SPIRE2, SPN, SPNS1, SPNS3, SPOCK1, SPON2, SPOP,
SPOUT1, SPPL2A, SPPL2B, SPPL3, SPRED1, SPRED2, SPRTN, SPRY1, SPRY4, SPRYD3, SPRYD4, SPSB2, SPSB3, SPSB4, SPTAN1, SPTBN1, SPTLC1, SPTY2D1, SQLE, SQSTM1, SRCAP, SRD5A1, SREBF1, SREBF2, SREK1,
SREK1IP1, SRF, SRFBP1, SRGAP1, SRGAP3, SRGN, SRI, SRP14, SRP19, SRP54, SRP72, SRP9, SRPK1, SRPK2, SRPRB, SRR, SRRD, SRRM1, SRRM2, SRRM3, SRRT, SRSF10, SRSF11, SRSF2, SRSF4,
SRSF5, SRSF7, SS18, SS18L1, SSBP1, SSBP2, SSH2, SSNA1, SSR3, SSX2IP, ST13, ST18, ST20, ST3GAL1, ST3GAL2, ST3GAL3, ST3GAL4, ST3GAL5, ST3GAL6, ST6GALNAC6, ST7, ST7L, STAG1, STAG2, STAP2,
STARD3, STARD3NL, STARD5, STARD7, STAT1, STAT5A, STAT6, STAU2, STEAP1, STIL, STIM1, STIP1, STK10, STK11, STK17A, STK17B, STK3, STK32C, STK35, STKLD1, STMN3, STMP1, STN1, STOML1, STOML2,
STPG1, STPG4, STRADB, STRAP, STRIP1, STRN4, STT3A, STT3B, STX12, STX16, STX16-NPEPL1, STX18, STX3, STX5, STX6, STXBP1, STXBP2, STXBP3, STXBP4, STXBP5, SUB1, SUCLG1, SUCLG2, SUCO, SUDS3,
SUGCT, SUGP1, SUGP2, SUGT1, SULF2, SUMF1, SUMF2, SUMO3, SUN2, SUOX, SUPT3H, SUPT5H, SUPT6H, SUPT7L, SUSD4, SUSD5, SUSD6, SUV39H2, SVIP, SVOP, SWI5, SWSAP1, SYCE2, SYCP2, SYDE2,
SYF2, SYMPK, SYNCRIP, SYNE1, SYNGAP1, SYNGR4, SYNJ2, SYP, SYPL1, SYS1, SYS1-DBNDD2, SYT7, SZRD1, SZT2, TAB1, TACC1, TACC3, TACO1, TADA1, TADA3, TAF10, TAF13, TAF15, TAF1B, TAF1C,
TAF1D, TAF2, TAF3, TAF4, TAF5, TAF6, TAF6L, TAF9, TAFA2, TAGAP, TAGLN2, TALDO1, TAMALIN, TAOK1, TAOK2, TAP2, TAPBPL, TAPT1, TARBP2, TARS1, TARS2, TARS3, TAS1R1, TASOR2, TASP1,
TATDN1, TATDN2, TATDN3, TAX1BP1, TBC1D10A, TBC1D13, TBC1D14, TBC1D15, TBC1D16, TBC1D17, TBC1D19, TBC1D20, TBC1D22A, TBC1D22B, TBC1D23, TBC1D24, TBC1D4, TBC1D5, TBC1D7, TBC1D8, TBCA, TBCB, TBCC, TBCCD1, TBCD,
TBCEL, TBK1, TBL1X, TBL1XR1, TBL2, TBL3, TBP, TBPL1, TBX1, TBX6, TBXAS1, TCAIM, TCEA1, TCEA2, TCEANC2, TCF19, TCF25, TCF3, TCF7, TCF7L2, TCHP, TCP1, TCTA, TCTN3, TDP2,
TDRD3, TDRD7, TDRKH, TECR, TEDC1, TEDC2, TEFM, TELO2, TENT4A, TEP1, TEPSIN, TERF1, TERF2, TERF2IP, TESC, TESK1, TESK2, TESMIN, TESPA1, TEX10, TEX14, TEX2, TEX22, TEX261, TEX264,
TEX30, TEX38, TEX9, TFAM, TFAP2C, TFB1M, TFB2M, TFG, TFIP11, TFPT, TG, TGFB1, TGFBR1, TGFBR2, TGIF2, TGIF2-RAB5IF, TGOLN2, TGS1, THAP1, THAP12, THAP2, THAP4, THAP5, THAP6, THAP9,
THBS1, THEMIS, THG1L, THRAP3, THSD4, THTPA, THUMPD1, THUMPD3, THYN1, TIA1, TIAL1, TIAM1, TICAM1, TICAM2, TICRR, TIFA, TIGD1, TIGD4, TIGD5, TIGD6, TIMM21, TIMM23B, TIMM29, TIMM44, TIMM50,
TIMM8B, TIMM9, TIMMDC1, TINF2, TIPIN, TIPRL, TJP3, TK2, TKFC, TKT, TLCD1, TLCD3A, TLCD3B, TLE1, TLE3, TLE4, TLE5, TLE6, TLK1, TLK2, TLN1, TLN2, TLR9, TM7SF2, TM7SF3,
TMA7, TMBIM4, TMBIM6, TMC4, TMC7, TMCC2, TMCO1, TMED1, TMED2, TMED4, TMED5, TMED7, TMED8, TMEM101, TMEM102, TMEM106A, TMEM106C, TMEM109, TMEM116, TMEM120B, TMEM121, TMEM123, TMEM127, TMEM128, TMEM129,
TMEM132B, TMEM134, TMEM135, TMEM138, TMEM143, TMEM145, TMEM14A, TMEM14B, TMEM14C, TMEM168, TMEM170A, TMEM170B, TMEM179B, TMEM18, TMEM182, TMEM184B, TMEM185B, TMEM187, TMEM198, TMEM201, TMEM205, TMEM208, TMEM217, TMEM218, TMEM222,
TMEM229B, TMEM230, TMEM232, TMEM234, TMEM237, TMEM242, TMEM248, TMEM25, TMEM250, TMEM256, TMEM256-PLSCR3, TMEM258, TMEM259, TMEM263, TMEM266, TMEM267, TMEM272, TMEM35B, TMEM39A, TMEM39B, TMEM41A, TMEM41B, TMEM43, TMEM50B, TMEM59,
TMEM63A, TMEM63B, TMEM68, TMEM69, TMEM70, TMEM79, TMEM87A, TMEM87B, TMEM91, TMEM94, TMEM97, TMEM9B, TMF1, TMOD2, TMOD4, TMPPE, TMSB4X, TMTC2, TMTC4, TMUB2, TMX3, TNFAIP3, TNFRSF10B, TNFRSF10C, TNFRSF1A,
TNFRSF21, TNFRSF8, TNFSF9, TNK1, TNKS, TNPO2, TNPO3, TNRC6B, TOGARAM1, TOLLIP, TOMM20, TOMM22, TOMM34, TOMM40, TOMM40L, TOMM7, TOMM70, TOP1MT, TOP2B, TOP3B, TOP6BL, TOPBP1, TOR1AIP1, TOR1B, TOR2A,
TP53, TP53BP1, TP53I11, TP53I13, TP53INP1, TP53RK, TP53TG5, TPD52, TPGS2, TPI1, TPK1, TPM1, TPM3, TPMT, TPP2, TPR, TPRKB, TPRN, TPST2, TPT1, TRA2A, TRA2B, TRABD, TRABD2A, TRABD2B,
TRADD, TRAF3, TRAF3IP2, TRAF3IP3, TRAF4, TRAFD1, TRAK2, TRAM1, TRAM2, TRAP1, TRAPPC10, TRAPPC11, TRAPPC12, TRAPPC13, TRAPPC2L, TRAPPC3, TRAPPC4, TRAPPC5, TRAPPC6A, TRAPPC6B, TRAPPC8, TRAPPC9, TRAT1, TRAV10, TRAV12-2,
TRAV12-3, TRAV13-1, TRAV18, TRAV8-4, TRBJ2-1, TRBJ2-2, TRBJ2-2P, TRBJ2-3, TRBJ2-4, TRBV13, TRBV9, TRDMT1, TREX1, TRGV2, TRIB2, TRIB3, TRIM11, TRIM13, TRIM15, TRIM16, TRIM23, TRIM24, TRIM25, TRIM27, TRIM28,
TRIM3, TRIM33, TRIM35, TRIM38, TRIM39, TRIM56, TRIM59, TRIM65, TRIM9, TRIP10, TRIP13, TRIP4, TRIR, TRIT1, TRMO, TRMT1, TRMT10B, TRMT10C, TRMT11, TRMT13, TRMT2A, TRMT2B, TRMT44, TRMT5, TRMT6,
TRMT61A, TRMT61B, TRMU, TRNT1, TROAP, TRPC4AP, TRPM8, TRPS1, TRPT1, TRUB1, TRUB2, TSACC, TSC22D1, TSEN15, TSEN34, TSFM, TSG101, TSGA10, TSHR, TSHZ1, TSLIG1, TSLIG2, TSLIG3B, TSLIG3C, TSN,
TSNAX, TSNAX-DISC1, TSPAN10, TSPAN15, TSPAN19, TSPAN4, TSPAN5, TSPOAP1, TSPYL4, TSPYL5, TSR1, TSR3, TSSC4, TSSK6, TST, TSTD2, TSTD3P, TTBK2, TTC1, TTC13, TTC14, TTC21B, TTC23, TTC24, TTC28,
TTC3, TTC32, TTC33, TTC4, TTC5, TTC8, TTC9C, TTF1, TTF2, TTI2, TTK, TTL, TTLL1, TTLL11, TTLL12, TTLL5, TTLL6, TTYH3, TUBA1A, TUBA1B, TUBA1C, TUBA4A, TUBB4B, TUBG2, TUBGCP3,
TUBGCP6, TUFM, TULP3, TULP4, TUT1, TUT4, TUT7, TVP23B, TVP23C, TWF2, TWNK, TXK, TXLNA, TXN, TXN2, TXNDC12, TXNDC15, TXNDC17, TXNDC9, TXNIP, TXNL1, TXNL4A, TXNRD1, TXNRD2, TYK2,
TYSND1, TYW1, TYW1B, TYW2, TYW3, TYW5, TZMP1, U2AF1L4, U2AF2, UACA, UAP1, UBA3, UBA5, UBAC1, UBAC2, UBALD2, UBAP1, UBAP2, UBASH3B, UBB, UBC, UBE2A, UBE2B, UBE2D1, UBE2D2,
UBE2D3, UBE2E2, UBE2E3, UBE2F, UBE2F-SCLY, UBE2G2, UBE2H, UBE2I, UBE2L5, UBE2L6, UBE2N, UBE2Q1, UBE2R2, UBE2T, UBE2V1, UBE2W, UBE3A, UBE3B, UBE3D, UBE4A, UBE4B, UBIAD1, UBL7, UBN1, UBN2,
UBOX5, UBP1, UBQLN1, UBQLN2, UBQLN4, UBR1, UBR3, UBR4, UBR5, UBTD1, UBTD2, UBTF, UBXN11, UBXN2B, UBXN4, UBXN6, UCHL3, UCHL5, UCKL1, UCP2, UFM1, UFSP1, UGCG, UGP2, UHRF1,
UHRF2, UIMC1, ULBP1, ULK3, ULK4, UMPS, UNC13D, UNC5A, UNC5B, UPF1, UPF2, UPP1, UQCC1, UQCC2, UQCC3, UQCC4, UQCC5, UQCC6, UQCR11, UQCRB, UQCRC1, UQCRC2, UQCRH, UQCRQ, URB1,
URM1, UROD, UROS, USB1, USE1, USF1, USF2, USO1, USP1, USP10, USP11, USP12, USP13, USP14, USP15, USP20, USP21, USP22, USP24, USP25, USP3, USP30, USP33, USP34, USP37,
USP39, USP40, USP44, USP45, USP47, USP48, USP49, USP5, USP54, USP6NL, USP7, USP8, USPL1, UTP14A, UTP15, UTP18, UTP23, UTP25, UTP3, UTRN, UVRAG, UVSSA, UXS1, VAMP1, VAMP8,
VAPB, VARS1, VARS2, VASP, VAV1, VAV2, VAV3, VCF1, VCF2, VCP, VCPIP1, VDAC1, VDAC2, VDAC3, VEGFA, VEZF1, VGF, VHL, VIM, VIPR2, VIRMA, VKORC1, VMA12, VMA22, VMP1,
VOPP1, VPS11, VPS13A, VPS13B, VPS13C, VPS16, VPS25, VPS26B, VPS28, VPS29, VPS33B, VPS35, VPS35L, VPS36, VPS37A, VPS37B, VPS41, VPS45, VPS50, VPS51, VPS52, VPS72, VPS9D1, VRK3, VSIG10,
VSIG10L, VSIR, VTA1, VTI1A, VWA5A, VWA8, WAC, WAPL, WARS1, WARS2, WASF1, WASF2, WASHC2A, WASHC4, WASHC5, WBP1, WBP1L, WBP2, WBP4, WDHD1, WDR1, WDR11, WDR17, WDR19, WDR20,
WDR24, WDR25, WDR26, WDR31, WDR36, WDR37, WDR41, WDR43, WDR45B, WDR46, WDR47, WDR48, WDR5, WDR53, WDR59, WDR5B, WDR70, WDR75, WDR76, WDR82, WDR83, WDR83OS, WDR89, WDR90, WEE1,
WFDC3, WHAMM, WIZ, WNK1, WNT1, WNT10A, WNT2B, WRAP53, WRNIP1, WSB1, WSB2, WTAP, WWP1, XAB2, XAF1, XBP1, XKR5, XKR9, XPC, XPNPEP1, XPNPEP3, XPO1, XPO4, XPO6, XPO7,
XPOT, XPR1, XRCC1, XRCC5, XRCC6, XRN1, XRRA1, XTBD1, XXYLT1, XYLB, YAP1, YARS1, YBEY, YBX1, YBX3, YES1, YIPF2, YIPF3, YIPF5, YJU2, YJU2B, YKT6, YLPM1, YME1L1, YOD1,
YPEL2, YRDC, YTHDC1, YTHDC2, YTHDF2, YTHDF3, YWHAG, YWHAH, YWHAQ, YWHAZ, YY1, YY1AP1, ZAP70, ZAR1L, ZBBX, ZBED11, ZBED3, ZBED4, ZBED5, ZBED6, ZBED8L, ZBTB10, ZBTB11, ZBTB17, ZBTB20,
ZBTB21, ZBTB22, ZBTB3, ZBTB35, ZBTB37, ZBTB4, ZBTB40, ZBTB41, ZBTB44, ZBTB45, ZBTB49, ZC3H10, ZC3H11A, ZC3H12A, ZC3H13, ZC3H14, ZC3H15, ZC3H3, ZC3H4, ZC3H6, ZC3H7A, ZC3H7B, ZC3H8, ZC3HAV1, ZC3HAV1L,
ZC3HC1, ZCCHC10, ZCCHC14, ZCCHC17, ZCCHC2, ZCCHC4, ZCCHC7, ZCCHC8, ZCRB1, ZCWPW1, ZDHHC12, ZDHHC13, ZDHHC17, ZDHHC18, ZDHHC3, ZDHHC4, ZDHHC5, ZDHHC6, ZDHHC7, ZEB1, ZER1, ZFAND1, ZFAND2A, ZFAND2B, ZFAND3,
ZFAND5, ZFAND6, ZFAT, ZFC3H1, ZFHX2, ZFP14, ZFP30, ZFP36, ZFP36L1, ZFP62, ZFP64, ZFP69B, ZFP82, ZFP90, ZFP91, ZFP91-CNTF, ZFPL1, ZFR, ZFTRAF1, ZFYVE19, ZFYVE26, ZFYVE9, ZGRF1, ZHX1, ZHX1-C8orf76,
ZHX2, ZHX3, ZKSCAN1, ZKSCAN3, ZKSCAN4, ZKSCAN5, ZMAT3, ZMAT5, ZMIZ1, ZMIZ2, ZMPSTE24, ZMYM2, ZMYM6, ZMYND10, ZMYND11, ZMYND12, ZMYND19, ZMYND8, ZNF100, ZNF101, ZNF106, ZNF107, ZNF117, ZNF12, ZNF133,
ZNF134, ZNF138, ZNF14, ZNF143, ZNF146, ZNF165, ZNF17, ZNF174, ZNF175, ZNF18, ZNF182, ZNF185, ZNF189, ZNF19, ZNF195, ZNF197, ZNF20, ZNF207, ZNF213, ZNF219, ZNF226, ZNF232, ZNF235, ZNF236, ZNF248,
ZNF26, ZNF260, ZNF263, ZNF264, ZNF266, ZNF274, ZNF276, ZNF28, ZNF280D, ZNF281, ZNF286A, ZNF292, ZNF3, ZNF302, ZNF304, ZNF318, ZNF319, ZNF322, ZNF326, ZNF329, ZNF331, ZNF337, ZNF34, ZNF345, ZNF346,
ZNF350, ZNF354A, ZNF367, ZNF382, ZNF383, ZNF384, ZNF385A, ZNF391, ZNF396, ZNF408, ZNF41, ZNF410, ZNF416, ZNF419, ZNF420, ZNF425, ZNF426, ZNF429, ZNF43, ZNF431, ZNF436, ZNF438, ZNF44, ZNF440, ZNF443,
ZNF445, ZNF451, ZNF460, ZNF461, ZNF462, ZNF473, ZNF48, ZNF480, ZNF484, ZNF490, ZNF491, ZNF510, ZNF512B, ZNF518A, ZNF521, ZNF524, ZNF527, ZNF543, ZNF548, ZNF549, ZNF555, ZNF557, ZNF561, ZNF563, ZNF565,
ZNF566, ZNF569, ZNF570, ZNF573, ZNF575, ZNF577, ZNF579, ZNF580, ZNF581, ZNF584, ZNF585B, ZNF587, ZNF593, ZNF594, ZNF596, ZNF598, ZNF609, ZNF611, ZNF613, ZNF616, ZNF623, ZNF627, ZNF628, ZNF638, ZNF641,
ZNF646, ZNF649, ZNF652, ZNF653, ZNF654, ZNF664, ZNF668, ZNF669, ZNF670, ZNF670-ZNF695, ZNF671, ZNF672, ZNF674, ZNF675, ZNF678, ZNF680, ZNF684, ZNF687, ZNF691, ZNF692, ZNF700, ZNF704, ZNF706, ZNF707, ZNF71,
ZNF710, ZNF721, ZNF724, ZNF736, ZNF74, ZNF747, ZNF761, ZNF764, ZNF766, ZNF768, ZNF770, ZNF774, ZNF775, ZNF778, ZNF780B, ZNF784, ZNF790, ZNF791, ZNF799, ZNF8, ZNF821, ZNF823, ZNF839, ZNF843, ZNF846,
ZNF850, ZNF865, ZNF878, ZNF879, ZNF91, ZNFX1, ZNHIT1, ZNHIT2, ZNHIT3, ZNRD2, ZNRF1, ZNRF2, ZNRF3, ZRANB2, ZRANB3, ZRSR2, ZSCAN20, ZSCAN21, ZSCAN23, ZSCAN25, ZSCAN30, ZSCAN31, ZSCAN32, ZSWIM1, ZSWIM6,
ZSWIM8, ZSWIM9, ZW10, ZWILCH, ZYX
